Lagostrophus fasciatus: curated Gene Ontology annotations
Source: UniProt-GOA
Evidence codes: ISS sequence or structural similarity

mitochondrial inner membrane (cellular component, GO:0005743)
- MT-ND4L (NADH-ubiquinone oxidoreductase chain 4L): located in, ISS

respiratory chain complex I (cellular component, GO:0045271)
- MT-ND4L: part of, ISS

NADH dehydrogenase (ubiquinone) activity (molecular function, GO:0008137)
- MT-ND4L: enables, ISS
